Gene list: LINC02461
Species: Homo sapiens
Database: Enrichr library lncHUB lncRNA Co-Expression
Set type: genes whose expression correlates most with the named gene across public RNA-seq samples
Resource: https://amp.pharm.mssm.edu/lnchub/

Genes (100):
MXRA7, LRRK2, TG, LMO3, TGFB3, COL1A1, PLXDC2, NHSL2, COL5A2, AK1, ASPN, NBAS, PRR15, NPC2, DUOXA1, CILP2, SLC26A8, GGT5, WDR41, SLC4A5, COL8A1, MXRA8, NID2, PDGFRL, MYH10,
PRSS23, NPNT, GXYLT2, P3H3, MYL4, PDZRN4, PDE8B, IGSF1, NELL2, HIP1, NINJ1, EPHA4, VSTM4, DUSP6, ST3GAL5, ENG, RXRG, PASK, SNX25, TMEM243, C10orf55, AZIN2, LRP4, KCTD12, ECM1,
MSMP, MYMX, MACROD2, COL1A2, COL3A1, OMD, TSC22D1, PHEX, CILP, L3MBTL3, FSCN2, RAPGEF3, DRC11, PRICKLE1, DUOX1, EFEMP2, TMEM119, B3GNT9, SNX1, RNF146, RTL4, NALF2, PPP1R21, RGP1, FAM20A,
SLIT1, LRRC15, COL8A2, KCNJ2, PPP1R7, SFRP2, GALNT10, MRC2, ITGBL1, HEG1, PTPRG, ADAMTS9, UNC5C, APLP2, TENM1, MXRA5, SERGEF, NKX2-1, JCAD, PLAU, BGN, COL14A1, ORAI2, CDH11, IGDCC4
